PMC4643087 F3
Homo sapiens, Enrichr library PFOCR Pathways 2023

Study: PMC4643087
Set type: genes read from a pathway figure of a published paper
Resource: https://pfocr.wikipathways.org/

Genes (27):
- MDM2 (MDM2 proto-oncogene)
- CD2 (CD2 molecule)
- BCL2 (BCL2 apoptosis regulator)
- GRP (gastrin releasing peptide)
- BID (BH3 interacting domain death agonist)
- NF1 (neurofibromin 1)
- DAXX (death domain associated protein)
- RBL1 (RB transcriptional corepressor like 1)
- SMO (smoothened, frizzled class receptor)
- BAD (BCL2 associated agonist of cell death)
- LEF1 (lymphoid enhancer binding factor 1)
- FADD (Fas associated via death domain)
- NCSTN (nicastrin)
- MYC (MYC proto-oncogene, bHLH transcription factor)
- GRB2 (growth factor receptor bound protein 2)
- JUN (Jun proto-oncogene, AP-1 transcription factor subunit)
- SMAD4 (SMAD family member 4)
- MAX (MYC associated transcriptional regulator X)
- SUFU (SUFU negative regulator of hedgehog signaling)
- ATM (ATM serine/threonine kinase)
- CRK (CRK proto-oncogene, adaptor protein)
- FOS (Fos proto-oncogene, AP-1 transcription factor subunit)
- BAX (BCL2 associated X, apoptosis regulator)
- IRS1 (insulin receptor substrate 1)
- RHO (rhodopsin)
- CYCS (cytochrome c, somatic)
- CBL (Cbl proto-oncogene)
